GO term: positive regulation of nephron tubule epithelial cell differentiation
Species: Mus musculus
Database: Gene Ontology annotations
Description: Any process that activates or increases the frequency, rate or extent of nephron tubule epithelial cell differentiation.
Identifier: GO:2000768
Parent terms: is a positive regulation of epithelial cell differentiation; is a regulation of nephron tubule epithelial cell differentiation
Regulates: positively regulates nephron tubule epithelial cell differentiation
Aspect: biological process
Evidence codes: IEA electronic annotation; IMP mutant phenotype; ISO sequence orthology; ISS sequence or structural similarity

Genes annotated directly (3):
- Cd24a (CD24a antigen): involved in, ISS; IEA; ISO
- Lhx1 (LIM homeobox protein 1): involved in, IMP PMID:16216236
- Prom1 (prominin 1): involved in, ISO
